# resistance to chemicals: decreased (gepinacin)

Organism: Saccharomyces cerevisiae S288C
Source: Saccharomyces Genome Database phenotype annotations

Genes whose perturbation gives this phenotype (3):
- HAC1 (transcription factor HAC1): null, classical genetics PMID:22724584
- IRE1 (bifunctional endoribonuclease/protein kinase IRE1): null, classical genetics PMID:22724584
- GWT1 (glucosaminyl-phosphotidylinositol O-acyltransferase): null, heterozygous diploid PMID:22724584

Parent terms: is a resistance to chemicals: decreased
